normal growth on K-252a
Schizosaccharomyces pombe, PomBase single-locus phenotype annotations

A phenotype in which vegetative cell population growth is normal (i.e. indistinguishable from wild type) in a medium containing K-252a.

Identifier: FYPO:0003706
Synonyms: normal cell population growth in presence of K-252a; normal cell population growth on K-252a; normal vegetative cell population growth on K-252a
Parent terms: is a normal vegetative cell population growth

Genes whose perturbation gives this phenotype (3):
- hos2 (class 1 histone deacetylase Hos2): hos2delta (deletion, cell growth assay) PMID:9781677
- pck2 (protein kinase C Pck2): pck2delta (deletion, cell growth assay) PMID:9203581
- sks2 (ribosome-associated molecular chaperone Sks2): sks2delta (deletion, cell growth assay) PMID:9161410
